Structure: upper back skin
Species: Mus musculus
Database: Alliance of Genome Resources curated wild-type expression
Identifier: EMAPA:37280
Parent terms: part of back skin; part of upper back; part of thoracic segment skin
Aspect: anatomical structure

Genes expressed here (45):
- Adam10 (a disintegrin and metallopeptidase domain 10): (TS26, RT-PCR) PMID:35247391; (TS28, western) PMID:35247391; 1 more
- Adam17 (a disintegrin and metallopeptidase domain 17): (TS26, RT-PCR) PMID:35247391; (TS28, RT-PCR) PMID:35247391
- Adam8 (a disintegrin and metallopeptidase domain 8): (TS28, RT-PCR) PMID:35247391; (TS26, RT-PCR) PMID:35247391
- Bnip3 (BCL2/adenovirus E1B interacting protein 3): (TS26, RT-PCR) PMID:35247391; (TS28, RT-PCR) PMID:35247391
- Ccn2 (cellular communication network factor 2): (TS26, RT-PCR) PMID:35247391; (TS28, RT-PCR) PMID:35247391
- Col3a1 (collagen, type III, alpha 1): (TS28, RT-PCR) PMID:35247391; (TS26, RT-PCR) PMID:35247391
- Dll1 (delta like canonical Notch ligand 1): (TS26, RT-PCR) PMID:35247391; (TS28, RT-PCR) PMID:35247391
- Dll3 (delta like canonical Notch ligand 3): (TS28, RT-PCR) PMID:35247391; (TS26, RT-PCR) PMID:35247391
- Dll4 (delta like canonical Notch ligand 4): (TS26, RT-PCR) PMID:35247391; (TS28, RT-PCR) PMID:35247391
- Egln1 (egl-9 family hypoxia-inducible factor 1): (TS28, western) PMID:35247391
- Egln2 (egl-9 family hypoxia-inducible factor 2): (TS28, RT-PCR) PMID:35247391; (TS26, RT-PCR) PMID:35247391
- Egln3 (egl-9 family hypoxia-inducible factor 3): (TS26, RT-PCR) PMID:35247391; (TS28, RT-PCR) PMID:35247391
- Eln (elastin): (TS28, RT-PCR) PMID:35247391; (TS26, RT-PCR) PMID:35247391
- Eno1 (enolase 1, alpha non-neuron): (TS28, RT-PCR) PMID:35247391; (TS26, RT-PCR) PMID:35247391
- Epas1 (endothelial PAS domain protein 1): (TS28, western) PMID:35247391
- Fgf7 (fibroblast growth factor 7): (TS28, RT-PCR) PMID:35247391; (TS26, RT-PCR) PMID:35247391
- Flg (filaggrin): (TS26, RT-PCR) PMID:35247391; (TS28, RT-PCR) PMID:35247391
- Fn1 (fibronectin 1): (TS26, RT-PCR) PMID:35247391; (TS28, RT-PCR) PMID:35247391
- Hes1 (hes family bHLH transcription factor 1): (TS28, western) PMID:35247391; (TS26, RT-PCR) PMID:35247391; 1 more
- Hes5 (hes family bHLH transcription factor 5): (TS26, RT-PCR) PMID:35247391; (TS28, RT-PCR) PMID:35247391
- Hey1 (hairy/enhancer-of-split related with YRPW motif 1): (TS28, RT-PCR) PMID:35247391; (TS26, RT-PCR) PMID:35247391
- Hey2 (hairy/enhancer-of-split related with YRPW motif 2): (TS26, RT-PCR) PMID:35247391; (TS28, RT-PCR) PMID:35247391
- Heyl (hairy/enhancer-of-split related with YRPW motif-like): (TS28, RT-PCR) PMID:35247391; (TS26, RT-PCR) PMID:35247391
- Hif1a (hypoxia inducible factor 1, alpha subunit): (TS28, western) PMID:35247391
- Hif1an (hypoxia-inducible factor 1, alpha subunit inhibitor): (TS28, RT-PCR) PMID:35247391; (TS28, western) PMID:35247391; 1 more
- Hk2 (hexokinase 2): (TS28, RT-PCR) PMID:35247391; (TS26, RT-PCR) PMID:35247391
- Jag1 (jagged 1): (TS26, RT-PCR) PMID:35247391; (TS28, RT-PCR) PMID:35247391
- Jag2 (jagged 2): (TS26, RT-PCR) PMID:35247391; (TS28, RT-PCR) PMID:35247391
- Krt1 (keratin 1): (TS28, RT-PCR) PMID:35247391; (TS26, RT-PCR) PMID:35247391
- Krt10 (keratin 10): (TS26, RT-PCR) PMID:35247391; (TS28, RT-PCR) PMID:35247391
- Krt14 (keratin 14): (TS26, RT-PCR) PMID:35247391; (TS28, RT-PCR) PMID:35247391
- Krt15 (keratin 15): (TS26, RT-PCR) PMID:35247391; (TS28, RT-PCR) PMID:35247391
- Krt5 (keratin 5): (TS28, RT-PCR) PMID:35247391; (TS26, RT-PCR) PMID:35247391
- Loricrin (loricrin cornified envelope precursor protein): (TS28, RT-PCR) PMID:35247391; (TS26, RT-PCR) PMID:35247391
- Notch1 (notch 1): (TS26, RT-PCR) PMID:35247391; (TS28, RT-PCR) PMID:35247391; 1 more
- Notch2 (notch 2): (TS28, RT-PCR) PMID:35247391; (TS26, RT-PCR) PMID:35247391
- Notch3 (notch 3): (TS28, RT-PCR) PMID:35247391; (TS26, RT-PCR) PMID:35247391
- Notch4 (notch 4): (TS28, RT-PCR) PMID:35247391; (TS26, RT-PCR) PMID:35247391
- Postn (periostin, osteoblast specific factor): (TS26, RT-PCR) PMID:35247391; (TS28, RT-PCR) PMID:35247391
- Serpine1 (serine (or cysteine) peptidase inhibitor, clade E, member 1): (TS26, RT-PCR) PMID:35247391; (TS28, RT-PCR) PMID:35247391
- Slc2a1 (solute carrier family 2 (facilitated glucose transporter), member 1): (TS28, RT-PCR) PMID:35247391; (TS26, RT-PCR) PMID:35247391
- Tgfb1 (transforming growth factor, beta 1): (TS26, RT-PCR) PMID:35247391; (TS28, RT-PCR) PMID:35247391
- Tgfb2 (transforming growth factor, beta 2): (TS26, RT-PCR) PMID:35247391; (TS28, RT-PCR) PMID:35247391
- Tgfb3 (transforming growth factor, beta 3): (TS28, RT-PCR) PMID:35247391; (TS26, RT-PCR) PMID:35247391
- Vegfa (vascular endothelial growth factor A): (TS26, RT-PCR) PMID:35247391; (TS28, RT-PCR) PMID:35247391
